Organism: Homo sapiens
Source: Harmonizome dataset COSMIC Cell Line Gene CNV Profiles
Set type: cell line
Association: gene-cell line associations by copy number variation of gene across cell lines
Measurement: copy number variation by microarray

High copy number (488):
C6orf141, BTF3L4, SHISAL2A, PGK2, TUT4, HMGCLL1, MAP4K4, TXNDC12, ORC1, KTI12, NRDC, PODN, COL21A1, ZYG11A, ZYG11B, ECHDC2, PRPF38A, OSBPL9, CC2D1B, RNU6-71P, RHAG, CRISP3, GPX7, MIR761, RAB3B,
SCP2, CRISP2, ZFYVE9, LOC653712, KBTBD12, RUVBL1, MCM2, CFAP92, ABTB1, DST, EEFSEC, SIAH1, SNORA24, ATP1B3, LOC90246, BMP5, GK5, EFCC1, SEC61A1, GATA2, DNAJB8, RPN1, GLYATL3, MMUT, PODXL2,
CHST2, TPRA1, CLIC5, RAB7A, CENPQ, DNAJB8-AS1, LINC01565, ACAD9, SLC9A9, GRK7, XRN1, MGLL, ALDH1L1, U2SURP, CRISP1, TFDP2, MIR586, PLS1, LOC100507389, SUPT3H, SLC41A3, ATR, PCOLCE2, ROCK1, ALDH1L1-AS1,
TRPC1, N4BP1, LOC100289361, PAQR9, VAV3, LOC100129138, OSBPL11, ALG1L1P, FAM86JP, MIR548I1, ROPN1B, LOC283214, MIR553, PAQR8, SLC71A1, AMY2B, TRMT13, SLC35A3, MIR548D1, DGAT2, LRRC39, NTNG1, SASS6, PALMD, S1PR1,
AGL, PRMT6, EMSY, RNPC3, MIR548AA1, ACTG1P4, FRRS1, WNT11, RTCA, GPR88, PLEKHB1, RPS3, MIR2682, B3GNT6, ACER3, SLC30A7, VCAM1, LOC100129620, CAPN5, OMP, MCM3, COA4, IL17A, IL17F, UVRAG,
KLHL35, MOGAT2, CDC14A, LOC729987, DBT, SNX7, PAAF1, PLPPR5, SERPINH1, COL11A1, MIR137, DPH5, MRPL48, SNORD15B, RAB6A, EFHC1, THAP12, MAP6, LRRC32, EXTL2, SNORD15A, GUCY2EP, MYO7A, RELT, UCP3,
XXYLT1-AS2, PPME1, ARRB1, P2RY1, GDPD5, DNAJB13, MIR326, TSKU, PLPPR4, LOC100507391, NEU3, FAM168A, TPBGL, XXYLT1, UCP2, OR2AT4, P2RY6, ARAP1, SLCO2B1, PDE2A, P2RY2, P4HA3, ATG16L2, ARHGEF17, TMEM14EP,
STARD10, AADACL2, MIR139, MIR4692, DPYD-AS1, GDPD4, PHOX2A, SPCS2, XRRA1, TENM4, MBNL1, SUCNR1, PGM2L1, FCHSD2, MBNL1-AS1, INPPL1, FOLR2, FAM86C1P, NDUFC2-KCTD14, FOLR3, THRSP, KCTD21, KCTD14, USP35, DEFB108B,
NDUFC2, NARS2, ALG1L9P, FOLR1, ALG8, CLPB, PAK1, ANAPC15, AAMDC, POLD3, LIPT2, KCNE3, GAB2, LAMTOR1, AQP11, RSF1, CLNS1A, LOC100133315, RNF121, NUMA1, MIR3165, LRTOMT, LOC100129216, IL18BP, KRTAP5-9,
KRTAP5-7, SLC7A14, CLDN11, KRTAP5-11, KRTAP5-8, KRTAP5-10, NADSYN1, SKIL, PRKCI, PHC3, DHCR7, FLJ42102, SHANK2-AS3, MIR3664, PLEKHG4B, NSUN2, LRRC14B, SRD5A1, IRX2-DT, CLPTM1L, LOC100506688, AHRR, CCDC127, SLC12A7, UBE2QL1,
EXOC3-AS1, MIR4635, MIR4457, SDHA, IRX2, IRX4, PDCD6, NKD2, EXOC3, MED10, MRPL36, LINC02145, MIR4456, TPPP, CEP72, TRIP13, SLC9A3, MIR4454, NDUFS6, SLC6A19, MIR4277, LOC100996325, SLC9A3-OT1, LPCAT1, SDHAP3,
ADAMTS16, LOC728613, CFAP90, SLC6A18, IRX1, TERT, SLC6A3, ROPN1L-AS1, ATPSCKMT, CMBL, CCT5, MTRR, ZDHHC11, ANKRD33B, DAP, FASTKD3, MARCHF6, ROPN1L, LOC729506, MIR4458, DROSHA, BASP1-AS1, MIR4636, TARS1, C5orf22,
TAS2R1, LOC340113, RXFP3, SNORD123, SUB1, TTC33, ZNF622, LOC100506548, BASP1, SNORD72, PRKAA1, CARD6, NPR3, SEMA5A, RPL37, RETREG1, MARCHF11, PTGER4, PLCXD3, MYO10, SLC45A2, LOC401177, C1QTNF3, C7, MROH2B,
AMACR, SPEF2, EGFLAM-AS2, CPLANE1, DNAH5, MIR4637, EGFLAM-AS4, EGFLAM, RICTOR, IL7R, GDNF, C9, WDR70, SLC1A3, MIR3650, OTULINL, C6, LOC100130744, ANKH, LIFR, DAB2, FYB1, GDNF-AS1, NUP155, LOC100506639,
OSMR, HMGCS1, OXCT1, GHR, NIPBL, TRIO, LOC646719, LOC648987, FBXO4, CAPSL, ANXA2R, LOC153684, LOC100132356, ZBTB35, RIMOC1, CCL28, UGT3A2, MIR580, UGT3A1, TMEM267, FBXL7, SKP2, RANBP3L, CCDC152, LMBRD2,
C5orf34, PAIP1, MRPS30, SELENOP, RAD1, FGF10, RAI14, AGXT2, TTC23L, HCN1, DNAJC21, PRLR, BRIX1, NNT, FADD, MIR548K, MYEOV, PPFIA1, FGF3, LOC340107, CTTN, ANO1, FGF4, CCND1, FGF19,
LTO1, ZXDA, ZXDB, EPS15, SPIN3, SPIN2A, SPIN2B, FAAH2, FYB2, PRKAA2, C8B, PLPP3, C8A, JUN, HSD52, FGGY, OMA1, CYP2J2, TACSTD2, MYSM1, MIR4711, RUNX2, DAB1, HOOK1, AMY2A,
AMY1A, MIR137HG, DPYD, C2CD3, MIR548H2, MIR5579, MIR708, AADAC, CHRDL2, ARHGAP42, MIR4696, RNF169, PGR, TRPC6, LOC101054525, MIR3920, WTAPP1, DCUN1D5, MMP27, MMP13, MMP12, MMP10, MMP8, ANGPTL5, MMP1,
MMP3, DYNC2H1, CEP126, NAALADL2-AS3, YAP1, BIRC3, BIRC2, TMEM123, MMP7, MMP20, CFAP300, MIR4789, NAALADL2, INTS4, TENT4A, MIR4278, BRD9, LOC442132, ADCY2, SHANK2-AS1, ZFR, MIR4279, MTMR12, ADAMTS12, LOC285692,
PDZD2, GOLPH3, CTNND2, LSP1P3, CDH6, PRDM9, CDH10, SHANK2, CDH9, PMCHL1, CDH12, GUSBP1, CDH18

Low copy number (5):
KIAA0825, UGT2B28, CFHR3, CFHR1, FFAR3

Gene list: HCE-4
Human esophageal carcinoma cell line. (BRENDA Tissue and Enzyme Source Ontology, BTO_0005572)
